Homeodomain-like
Homo sapiens, Harmonizome dataset InterPro Predicted Protein Domain Annotations

Link: https://www.ebi.ac.uk/interpro/entry/IPR009057
Set type: protein domain
Association: protein-protein domain associations by sequence similarity to domain signatures
Measurement: association by computational motif search

Genes (303):
HOXC4, GSX1, LBX2, HOXA4, CUX1, TTF1, DNAJC1, SHOX, POU1F1, RHOXF2B, ARGFX, PRRX2, PITX3, POLR2L, UNCX, MNX1, TLX3, GSC, HOXB2, RAX2, TLX1, MIXL1, ALX3, BARHL1, TRERF1,
MKX, DMBX1, IRX4, VSX2, SATB2, DLX2, HOXD4, RHOXF2, BDP1, SIX5, RHOXF1, PITX2, ZNF541, HOMEZ, NKX2-4, GBX2, TPRX1, MIDEAS, MYBL1, TADA2B, EMX1, HMBOX1, EVX1, SSH3, MIER1,
HOXA10, DBX1, TERB1, MTA3, ONECUT1, HOXA13, SATB1, NCOR1, TGIF2LX, POU6F1, SMARCA1, POU3F1, HOXC10, TLX2, LHX9, HOXB8, HOXC5, MTA1, VSX1, POU3F2, HOXD8, ADNP, HMX2, HOXC12, HLX,
LMX1B, TERF1, TIGD1, HOXC6, RAX, SIX1, POU2F3, MEOX1, HOXA7, EMX2, BACC1, HOXB1, NKX3-1, TADA2A, PRRX1, SIX4, NKX2-1, LCORL, CERS6, POGZ, PAX7, VENTX, PAX8, RCOR2, HOXA5,
HOXD9, CDX2, TERF2, POU4F2, TGIF1, KDM1B, CRX, SIX6, ALX1, POU5F1B, ZHX1, NANOG, DRGX, SIX2, LEUTX, PBX4, HOXB7, GON4L, ZFHX4, NKX1-2, BARX2, LHX5, PAX9, HOXD1, ZEB1,
ONECUT3, CERS2, OTX2, TERF2IP, DLX6, POU3F3, LHX8, DBX2, RCOR1, NKX6-1, ISL2, NKX2-2, ALX4, IRX6, MTA2, HOXD13, SSH2, POU5F2, HDX, DLX5, HOXB4, RABGAP1, CENPBD1P, LBX1, PBX1,
POU4F1, DUX4, LHX3, SMARCC1, VRTN, LHX4, DPRX, NKX2-5, SNAPC4, PROX2, LHX6, HOXA3, CASP8AP2, SHOX2, HOXB6, CENPB, MSX2, PHOX2A, PC, POU6F2, BARHL2, SMARCC2, POGK, ESX1, LHX2,
EN2, MYPOP, CDX4, NOTO, HOXD10, POU3F4, RCOR3, PITX1, HOXA11, TIGD6, LHX1, HOXC9, HMX1, ANHX, DLX3, RERE, PROP1, NKX2-8, MEIS2, NKX3-2, DLX4, PHOX2B, HOXB13, DUXA, PBX3,
NCOR2, KDM1A, HOXD3, MSX1, PBX2, BSX, TGIF2, CERS3, TIGD2, HHEX, MYB, DNAJC2, PAX5, ZFHX3, PAX6, HNF1B, ZEB2, GSX2, HOXC11, ADNP2, NKX2-3, HOXC13, DUX5, MEIS1, ONECUT2,
GBX1, HOXB9, SSH1, PROX1, JRKL, HOXA1, HOXD11, CUX2, HOXD12, DEK, NKX2-6, TIGD5, OTP, DMTF1, HOXA2, TGIF2LY, DUX1, POU2F1, NOBOX, TIGD7, DLX1, ZHX2, ZHX3, POU4F3, CERS4,
HOXC8, ISL1, MIS18BP1, CDX1, ZFHX2, DUX3, HESX1, HMX3, VAX2, PKNOX2, PDX1, OTX1, EN1, LCOR, HNF1A, CDC5L, NKX6-2, MIER3, CERS5, VAX1, PKNOX1, SMARCA5, HOXB5, HOXA9, IRX1,
HOXB3, PAX2, IRX3, PAX1, IRX5, MIER2, LMX1A, ARX, MYSM1, BARX1, NKX6-3, HOXA6, MEIS3, MYBL2, NANOGNB, MEOX2, PAX3, IRX2, TIGD4, HOPX, POU5F1, EVX2, SIX3, TIGD3, PAX4,
POU2F2, GSC2, ZZZ3
